# HIC1 (HIC ZBTB transcriptional repressor 1)

Organism: Homo sapiens
Source: LncTarD

Positively regulated targets (1):
- lncRNA-numb: Uveal melanoma, tumorigenesis(-); PMID 27449031
